Organism: Homo sapiens
Source: miEAA, GO Annotations indirect mature

microRNAs (32):
hsa-miR-128-3p hsa-miR-6745 hsa-miR-363-5p hsa-miR-603 hsa-miR-6728-5p hsa-miR-598-5p hsa-miR-503-5p hsa-miR-26b-5p hsa-miR-6880-5p hsa-miR-4654 hsa-miR-8485 hsa-miR-4651 hsa-miR-34a-5p hsa-miR-216b-3p hsa-miR-6737-5p hsa-miR-6819-5p hsa-miR-8088 hsa-miR-218-5p hsa-miR-4769-5p hsa-miR-16-5p hsa-miR-4761-5p hsa-miR-103a-3p hsa-miR-4653-3p hsa-miR-219a-1-3p hsa-miR-608
hsa-miR-4664-5p hsa-miR-6747-5p hsa-miR-30a-5p hsa-miR-5187-5p hsa-miR-6812-5p hsa-miR-6890-5p hsa-miR-342-5p

microRNA set: positive regulation of membrane potential (GO:0045838)
